Organism: Xenopus tropicalis
Source: Gene Ontology annotations
Aspect: biological process
Evidence codes: IBA biological aspect of ancestor; IEA electronic annotation

Genes annotated directly: acts upstream of or within, IEA | involved in, IBA (8):
trpc3, slc24a2, trpc6, slc24a1, trpc5, trpc4, trpc1, trpc2

Genes annotated directly: acts upstream of or within, IEA (29):
- atp2b1 (ATPase, Ca++ transporting, plasma membrane 1)
- atp2b2 (ATPase plasma membrane Ca2+ transporting 2)
- atp2b3 (ATPase, Ca++ transporting, plasma membrane 3)
- atp2b4 (ATPase plasma membrane Ca2+ transporting 4)
- cacna1a (calcium channel, voltage-dependent, P/Q type, alpha 1A subunit)
- cacna1b (calcium voltage-gated channel subunit alpha1 B)
- cacna1c (calcium channel, voltage-dependent, L type, alpha 1C subunit)
- cacna1e (calcium channel, voltage-dependent, R type, alpha 1E subunit)
- cacna1f (calcium channel, voltage-dependent, L type, alpha 1F subunit)
- cacna1g (calcium channel, voltage-dependent, T type, alpha 1G subunit)
- cacna1h (calcium channel, voltage-dependent, T type, alpha 1H subunit)
- cacna1i (calcium channel, voltage-dependent, T type, alpha 1I subunit)
- cacna1s (calcium channel, voltage-dependent, L type, alpha 1S subunit)
- cacnb1 (calcium channel, voltage-dependent, beta 1 subunit)
- cacnb2 (calcium channel, voltage-dependent, beta 2 subunit)
- cacnb3 (calcium channel, voltage-dependent, beta 3 subunit)
- cacnb4 (calcium channel, voltage-dependent, beta 4 subunit)
- cacng1 (calcium channel, voltage-dependent, gamma subunit 1)
- cacng2 (calcium channel, voltage-dependent, gamma subunit 2)
- cacng4 (calcium channel, voltage-dependent, gamma subunit 4)
- grin1 (glutamate ionotropic receptor NMDA type subunit 1)
- itpr1 (inositol 1,4,5-trisphosphate receptor type 1)
- itpr2 (inositol 1,4,5-trisphosphate receptor, type 2)
- itpr3 (inositol 1,4,5-trisphosphate receptor, type 3)
- ryr1 (ryanodine receptor 1 (skeletal))
- ryr3 (ryanodine receptor 3)
- trpm2 (transient receptor potential cation channel, subfamily M, member 2)
- trpm2l (transient receptor potential cation channel, subfamily M, member 2 like)
- XB5813854 (provisional ortholog of ankyrin repeat domain 52)

Genes annotated directly: involved in, IBA (19):
- atp2a1 (ATPase, Ca++ transporting, cardiac muscle, fast twitch 1)
- atp2a2 (ATPase, Ca++ transporting, cardiac muscle, slow twitch 2)
- atp2a3 (ATPase sarcoplasmic/endoplasmic reticulum Ca2+ transporting 3)
- atp2c1 (ATPase, Ca++ transporting, type 2C, member 1)
- atp2c2 (ATPase, Ca++ transporting, type 2C, member 2)
- inhbc (inhibin subunit beta C)
- LOC100127794
- p2rx1 (purinergic receptor P2X, ligand gated ion channel, 1)
- p2rx2 (purinergic receptor P2X, ligand gated ion channel, 2)
- p2rx4 (purinergic receptor P2X, ligand gated ion channel, 4)
- p2rx5 (purinergic receptor P2X, ligand gated ion channel, 5)
- p2rx6 (purinergic receptor P2X 6)
- p2rx7 (purinergic receptor P2X, ligand gated ion channel, 7)
- p2rx7.2 (P2X purinoceptor 7 gene 2)
- slc24a4 (solute carrier family 24 member 4)
- slc24a5 (solute carrier family 24 member 5)
- tmem165 (transmembrane protein 165)
- trpm8 (transient receptor potential cation channel, subfamily M, member 8)
- XB5937757 (uncharacterized XB5937757)

Further genes annotated to more specific terms (54):
cat1, ghitm, htr2a, htr2b, htr2c, ibtk, letm1, letm2, LOC100487899, LOC100488276, LOC100494817, LOC100496658, LOC101734375, LOC105947301, LOC116412277, mcu, mcub, mcur1, micu1, micu2, micu3, nalf1, nalf2, pkd2, plcb1,
plcb2, plcb3, plcb4, plce1, plcg1, plcg2, plch1, plch2, plcl1, plcl2, slc35g1, slc8a1, slc8a2, slc8a3, smdt1, tmem123, tmem38a, tmem38b, trdn, trpv1, trpv2, trpv3, trpv4, trpv4l, trpv4l.2,
trpv4l.3, trpv5, trpv6, zng1a

GO term: calcium ion transmembrane transport
A process in which a calcium ion is transported from one side of a membrane to the other by means of some agent such as a transporter or pore.
Identifier: GO:0070588
Synonyms: calcium ion membrane transport; transmembrane calcium transport
Parent terms: is a calcium ion transport; is a monoatomic cation transmembrane transport
Child terms with annotated genes: mitochondrial calcium ion transmembrane transport (10); calcium ion transmembrane import into cytosol (53); calcium ion export across plasma membrane (5)
